GO term: potassium ion export across plasma membrane
Species: Bos taurus
Database: Gene Ontology annotations
Description: The directed movement of potassium ions from inside of a cell, across the plasma membrane and into the extracellular region.
Identifier: GO:0097623
Synonyms: potassium export across plasma membrane; potassium ion export from cell
Parent terms: is a potassium ion transmembrane transport; is a export across plasma membrane
Aspect: biological process
Evidence codes: IEA electronic annotation

Genes annotated directly: involved in, IEA (4):
KCNK18, KCNQ1, KCNA5, KCNH2
